ZNF492 (zinc finger protein 492)
Homo sapiens, ChEA3 tissue library, pancreas

Content: genes co-expressed with the factor in samples of this tissue

Co-expressed genes (300):
RP1-34L19.1, AC083899.1, RP5-994D16.11, TDRD12, MKRN9P, RP11-473P24.2, MS4A2, CNDP1, LRRC37A5P, RP11-354K4.1, RPL21P135, AICDA, MS4A10, RP11-362F19.2, KIAA1210, TMEM239, TMPRSS11B, TNIP3, ALG14, ANKRD45, KB-1980E6.2, RP11-503N18.5, RP11-494M8.1, NIFKP4, BCDIN3D,
RP11-451G4.2, RP11-123C21.2, PPIL6, HMGB3P5, RP11-383G6.4, AC017078.1, CNR2, RP11-112N23.1, GDPGP1, RPL6P21, RNASEH2B, CIBAR1P1, SYCP3, KLLN, RPL7P36, RPS6P21, RPL23AP19, PGBD4, CCNDBP1, RPS2P45, RPS3AP5, RP11-119F7.3, RP11-466F5.9, EIF2S2P5, RP1-296G17.3,
ENO4, RP11-532L16.1, ZNF284, BTBD7P1, RHD, ZNF688, H2BC26, SHCBP1L, SCRG1, TPT1P12, ZNF99, MARVELD2, CD3G, CRB1, FAM110D, RP11-163G10.2, OR8B5P, STAR, IL5RA, AC008686.1, SERBP1P1, LYPD4, NANOGP1, OR7E148P, AC010886.2,
ABC7-42418200C9.1, SPMIP2, AC010733.5, RP11-694O4.1, RHOXF2B, FAM76A, ZNF66, GCM1, CSF2RA, PPIAL4G, RP11-531F16.3, MYO3B, SLC60A2P1, HTATSF1P1, TEDDM1, AC091493.1, EYA1, RP11-628J14.1, CDKL1, INTS6, RP11-113I24.1, GAN, RP11-364M6.1, MIR9-1HG, SLC25A48,
AC073264.10, DCUN1D3, CTD-2062F14.2, ZNF876P, RPL22P18, RP11-43P5.1, GPR83, UBE2NL, DNAJB5P1, AC025263.3, SULT1A1, UBTFL11, LMO3, RP5-928E24.4, EMX2, LGI1, MYOG, AC004386.4, FGF8, RPGRIP1, ZNF285, SDHCP4, HSP90AB7P, RP11-350G24.2, MTHFD2P1,
RP11-129B9.1, HMGN1P14, RP13-383K5.4, GPR85, NDUFB4P2, MSX1, OTUD4P1, RP11-93O17.2, RPS3AP46, RP11-382J24.2, OR7E21P, CELF5, RP11-307L3.2, GBP1P1, OR2H2, NPM1P14, NPM1P11, PPM1N, SCUBE1, RP11-309P22.1, AK6P2, AC090453.1, RP11-66N5.2, RP11-472B18.1, RPS5P7,
ADRB1, EFR3B, RP11-548N1.1, CTAGE12P, RP1-292B18.1, RP11-104C4.6, SLC26A4, PSMC1P3, SLC35G3, RP11-420K14.1, CTD-3233P19.8, TTC39C, BRD7P1, ZNF72BP, MARK2P8, UBTFL9, RP11-159K7.1, LARP1BP1, PRAMEF17, RP11-638L3.4, RP11-1217F2.22, SEC63P2, RP11-462L8.2, FARSBP1, VN1R8P,
KRTAP5-4, RP3-455H14.1, RPL7AP69, CDY7P, RP11-480O10.2, OR7E55P, CTD-2299E8.1, RP11-266E8.2, TBR1, RP11-329N22.2, MTATP8P2, RP11-534I8.1, RP5-964H19.2, ERHP1, MTND2P40, PPP1R12BP1, DASS-23B5.1, UBE2HP1, CTD-2538A21.1, C10orf67, ZNF736P11Y, RP6-159A1.2, GNAQP1, AC073055.2, PCNX2,
MTND1P14, PPIE, PDGFA, RP11-703I16.3, MYADML, CMB9-14B22.1, SDAD1P2, MTND5P21, AC074141.3, CYCSP35, ZNF92P2, ZNF578, CACNG2, MTND4P13, RBM17P4, TSPY5P, ARIH1, RPS20P35, CFAP53, CD47, RP4-775C13.1, SHLD2P2, WIF1, NT5C3AP1, OR7E35P,
RP11-883G10.1, CDC42SE1, RP3-341D10.1, IMPDH1P6, DDX6P2, FUCA1P1, RP11-342F17.2, MAEL, AC004938.5, GRM3, VEZF1P1, OPRK1, TPT1P11, GPLD1, RP11-21G15.1, RP11-347H15.2, ERCC4, AKAP17BP, HNRNPA1P47, IFNL3P1, GSTA9P, RAD51AP1P1, NAP1L1P2, PPP1R2B, GPATCH2,
RP11-358L22.2, TUBBP2, LILRA5, AC002429.5, TEX56P, TUBB4BP7, OR1AB1P, ZNF723, SLC13A1, KXD1, RPL23AP48, SRGAP2B, RP4-791C19.1, SPATA6, KIAA0825, OFD1P17, ERBB4, HNRNPA1P28, CTSLP2, DLX6, YWHAQP7, TPM4P1, CT55, RP11-179A10.2, CCNL2P1,
SCYL3, RPS4XP1, BAG4, RP11-792A8.3, IBA57, RP11-474L11.5, ANKUB1, GTF2IRD2P1, RP4-673D20.6, RPL5P17, RP11-256K7.1, BROX, BCORP1, SERAC1, RP11-608O8.2, ZG16, FKBP1C, AFMID, ZNF849P, FGF18, WBP2NL, CSRP3, PSG2, ZNF733P, USP44
